mitotic spindle (GO:0072686)
Danio rerio, FishEnrichr library GO Cellular Component 2018

Set type: genes annotated to a Gene Ontology cellular component

Genes (23):
agbl5 bccip ccsapb cdc14aa cdc14ab cdc14b cdk1 clasp2 espl1 irag2 katna1 kif18a kifc1 klhl22 mad1l1 map9 nin nusap1 rae1 rtraf sack1d si:ch1073-266p11 sirt2
